# Basal ganglia calcification

Organism: Homo sapiens
Source: DisGeNET, all sources
Class: Pathologic Function

Score 0.1 to 0.3 (22):
- CA2 (carbonic anhydrase 2)
- CASR (calcium sensing receptor)
- ERCC8 (ERCC excision repair 8, CSA ubiquitin ligase complex subunit)
- ERCC3 (ERCC excision repair 3, TFIIH core complex helicase subunit)
- ERCC6 (ERCC excision repair 6, chromatin remodeling factor)
- GJA1 (gap junction protein alpha 1)
- GNAS (GNAS complex locus)
- OPA1 (OPA1 mitochondrial dynamin like GTPase)
- PDGFB (platelet derived growth factor subunit B)
- PDGFRB (platelet derived growth factor receptor beta)
- PSMB8 (proteasome 20S subunit beta 8)
- SLC20A2 (solute carrier family 20 member 2)
- TYROBP (transmembrane immune signaling adaptor TYROBP)
- XPR1 (xenotropic and polytropic retrovirus receptor 1)
- ISG15 (ISG15 ubiquitin like modifier)
- DNM1L (dynamin 1L)
- TREX1 (three prime repair exonuclease 1)
- SAMHD1 (SAM and HD domain containing deoxynucleoside triphosphate triphosphohydrolase 1)
- FAM111A (FAM111 trypsin like peptidase A)
- IFIH1 (interferon induced with helicase C domain 1)
- RNASEH2B (ribonuclease H2 subunit B)
- SLC46A1 (solute carrier family 46 member 1)

UMLS: C1389280
